US9493490, D
Homo sapiens, Probes & Drugs

Targets (5):
- PRKACA (protein kinase cAMP-activated catalytic subunit alpha): biochemical pActivity 8.39
- ROCK2 (Rho associated coiled-coil containing protein kinase 2): biochemical pActivity 6.66
- RPS6KA1 (ribosomal protein S6 kinase A1): biochemical pActivity 8.3
- ROCK1 (Rho associated coiled-coil containing protein kinase 1): biochemical pActivity 6.6
- AKT1 (AKT serine/threonine kinase 1): biochemical pActivity 8.03
